synapse adhesion between pre- and post-synapse
Homo sapiens, Harmonizome dataset SynGO Synaptic Gene Annotations

Set type: biological term
Association: gene-biological terms associations from curated gene annotations
Measurement: association by literature curation

Genes (39):
CADM1 CADM2 CADM3 CADM4 CDH10 CDH6 CDH9 EFNA5 ELFN1 ELFN2 EPHA3 FLRT3 GPC4 IGSF9B IL1RAP ITGA3 LRFN3 LRFN4 LRFN5 LRRC4 LRRC4B LRRC4C NCAM1 NLGN1 NRG1
NRXN1 NTNG1 NTNG2 PCDH17 PTPRD PTPRF PTPRS SLITRK1 SLITRK2 SLITRK3 SLITRK5 SPARCL1 TENM3 TENM4
